# C1orf226

Organism: Homo sapiens
Source: miEAA, NPInter mature

microRNAs (4):
- hsa-miR-302b-3p
- hsa-miR-302d-3p
- hsa-miR-3157-5p
- hsa-miR-708-3p
